Organism: Drosophila melanogaster
Source: Alliance of Genome Resources disease annotations
Further genes annotated only to more specific terms: 434
Evidence codes: IEA electronic annotation

Associated genes (29):
- mys (myospheroid): implicated via orthology, IEA based on ITGB3 (Hsa)
- TkR99D (Tachykinin-like receptor at 99D): implicated via orthology, IEA based on Tacr1 (Rno)
- fw (furrowed): implicated via orthology, IEA based on SELP (Hsa)
- Spn28Db (Serpin 28Db): implicated via orthology, IEA based on SERPINA1 (Hsa)
- Spn43Aa (Serpin 43Aa): implicated via orthology, IEA based on SERPINA1 (Hsa)
- Spn31A (Serpin 31A): implicated via orthology, IEA based on SERPINA1 (Hsa)
- CG45002 (uncharacterized protein): implicated via orthology, IEA based on DPP10 (Hsa)
- Spn88Eb (Serpin 88Eb): implicated via orthology, IEA based on SERPINA1 (Hsa)
- Spn42Dd (Serpin 42Dd): implicated via orthology, IEA based on SERPINA1 (Hsa)
- Dpp10 (Dipeptidyl peptidase 10): implicated via orthology, IEA based on DPP10 (Hsa)
- IKKbeta (I-kappaB kinase beta): marker via orthology, IEA based on Chuk (Rno)
- lectin-21Cb (lectin-21Cb): implicated via orthology, IEA based on Sftpd (Rno)
- Spn53F (Serpin 53F): implicated via orthology, IEA based on SERPINA1 (Hsa)
- Sod1 (Superoxide dismutase 1): marker via orthology, IEA based on Sod1 (Rno)
- Spn55B (Serpin 55B): implicated via orthology, IEA based on SERPINA1 (Hsa)
- Spn47C (Serpin 47C): implicated via orthology, IEA based on SERPINA1 (Hsa)
- eg (eagle): implicated via orthology, IEA based on ESR1 (Hsa)
- Spn28Dc (Serpin 28Dc): implicated via orthology, IEA based on SERPINA1 (Hsa)
- Spn28F (Serpin 28F): implicated via orthology, IEA based on SERPINA1 (Hsa)
- Spn38F (Serpin 38F): implicated via orthology, IEA based on SERPINA1 (Hsa)
- Spn28Da (Serpin 28Da): implicated via orthology, IEA based on SERPINA1 (Hsa)
- Sod3 (Superoxide dismutase 3): marker via orthology, IEA based on Sod1 (Rno)
- grn (grain): marker via orthology, IEA based on Gata3 (Rno)
- Spn88Ea (Serpin 88Ea): implicated via orthology, IEA based on SERPINA1 (Hsa)
- Hml (Hemolectin): marker via orthology, IEA based on Muc5ac (Rno)
- Spn28B (Serpin 28B): implicated via orthology, IEA based on SERPINA1 (Hsa)
- Nos (Nitric oxide synthase): marker via orthology, IEA based on Nos2 (Rno)
- Spn27A (Serpin 27A): implicated via orthology, IEA based on SERPINA1 (Hsa)
- nec (necrotic): implicated via orthology, IEA based on SERPINA1 (Hsa)

Disease: bronchial disease
A lower respiratory tract disease that affects the airways leading into the lungs, which is caused due to inflammation of the bronchi and bronchioles, infection, or blockage.
Identifier: DOID:1176
Synonyms: bronchial diseases
Parent terms: is a lower respiratory tract disease
Child terms with annotated genes: asthma (191); bronchitis (14); Bronchial Neoplasms (304); bronchiectasis (23)
